Organism: Mus musculus
Source: Alliance of Genome Resources disease annotations
Further genes annotated only to more specific terms: 1048
Evidence codes: IEA electronic annotation

Associated genes (34):
- Alb (albumin): marker via orthology, IEA based on ALB (Hsa)
- Angpt2 (angiopoietin 2): marker via orthology, IEA based on Angpt2 (Rno)
- Apc (APC, WNT signaling pathway regulator): implicated via orthology, IEA based on APC (Hsa)
- Ctns (cystinosis, nephropathic): implicated via orthology, IEA based on ERS1 (Sce)
- Eno2 (enolase 2, gamma neuronal): marker via orthology, IEA based on ENO2 (Hsa)
- Gstm1 (glutathione S-transferase, mu 1): marker via orthology, IEA based on GSTM1 (Hsa)
- Gstm2 (glutathione S-transferase, mu 2): marker via orthology, IEA based on GSTM1 (Hsa)
- Gstm3 (glutathione S-transferase, mu 3): marker via orthology, IEA based on GSTM1 (Hsa)
- Gstm6 (glutathione S-transferase, mu 6): marker via orthology, IEA based on GSTM1 (Hsa)
- Hmox1 (heme oxygenase 1): implicated via orthology, IEA based on HMOX1 (Hsa)
- Hras (Hras proto-oncogene, GTPase): implicated via orthology, IEA based on Ras85D (Dme)
- Hsp90aa1 (heat shock protein 90, alpha (cytosolic), class A member 1): implicated via orthology, IEA based on Hsp90aa1 (Rno)
- Kras (Kras proto-oncogene, GTPase): implicated via orthology, IEA based on Ras85D (Dme)
- Llgl1 (LLGL1 scribble cell polarity complex component): implicated via orthology, IEA based on l(2)gl (Dme)
- Llgl2 (LLGL2 scribble cell polarity complex component): implicated via orthology, IEA based on l(2)gl (Dme)
- Lta4h (leukotriene A4 hydrolase): marker via orthology, IEA based on Lta4h (Rno)
- Men1 (multiple endocrine neoplasia 1): implicated via orthology, IEA based on MEN1 (Hsa)
- Mgmt (O-6-methylguanine-DNA methyltransferase): implicated via orthology, IEA based on MGMT (Hsa)
- Nap1l1 (nucleosome assembly protein 1-like 1): marker via orthology, IEA based on NAP1L1 (Hsa)
- Nat1 (N-acetyl transferase 1): implicated via orthology, IEA based on NAT1 (Hsa)
- Nat2 (N-acetyltransferase 2 (arylamine N-acetyltransferase)): implicated via orthology, IEA based on NAT1 (Hsa)
- Nat3 (N-acetyltransferase 3): implicated via orthology, IEA based on NAT1 (Hsa)
- Notch1 (notch 1): implicated via orthology, IEA based on N (Dme)
- Notch2 (notch 2): implicated via orthology, IEA based on N (Dme)
- Notch3 (notch 3): implicated via orthology, IEA based on N (Dme)
- Nras (Nras proto-oncogene, GTPase): implicated via orthology, IEA based on Ras85D (Dme)
- Ptgs2 (prostaglandin-endoperoxide synthase 2): implicated via orthology, IEA based on Ptgs2 (Rno)
- Reg1 (regenerating islet-derived 1): implicated via orthology, IEA based on REG1A (Hsa)
- Reg2 (regenerating islet-derived 2): implicated via orthology, IEA based on REG1A (Hsa)
- Sphk1 (sphingosine kinase 1): marker via orthology, IEA based on Sphk1 (Rno)
- Strap (serine/threonine kinase receptor associated protein): implicated via orthology, IEA based on STRAP (Hsa)
- Tnni1 (troponin I, skeletal, slow 1): implicated via orthology, IEA based on wupA (Dme)
- Tnni2 (troponin I, skeletal, fast 2): implicated via orthology, IEA based on wupA (Dme)
- Tnni3 (troponin I, cardiac 3): implicated via orthology, IEA based on wupA (Dme)

Disease: adenocarcinoma
A carcinoma that has material basis in abnormally proliferating cells, derives from epithelial cells, which originate in glandular tissue.
Identifier: DOID:299
Synonyms: adenocarcinomas; basal cell adenocarcinoma; basal cell adenocarcinomas; oxyphilic adenocarcinoma; oxyphilic adenocarcinomas
Parent terms: is a carcinoma
Child terms with annotated genes: colorectal adenocarcinoma (121); large intestine adenocarcinoma (61); breast lobular carcinoma (9); gastroesophageal adenocarcinoma (1); thyroid gland adenocarcinoma (34); pancreatic endocrine carcinoma (9); prostate adenocarcinoma (34); endometrial adenocarcinoma (24); acinar cell carcinoma (3); mucinous adenocarcinoma (7); cystadenocarcinoma (8); papillary adenocarcinoma (30); cutaneous Paget's disease (1); breast adenocarcinoma (11); signet ring cell adenocarcinoma (3); gallbladder adenocarcinoma (4); choriocarcinoma (11); cervical adenocarcinoma (5); ovary adenocarcinoma (5); gastric adenocarcinoma (53); lung adenocarcinoma (179); adrenocortical carcinoma (1); pancreatic adenocarcinoma (65); renal cell carcinoma (240); clear cell adenocarcinoma (2); adenosquamous carcinoma (4); bile duct adenocarcinoma (132); small intestine adenocarcinoma (6); esophagus adenocarcinoma (52); tubular adenocarcinoma (3); nasal cavity adenocarcinoma (1); adenocarcinoma in situ (1); hepatocellular carcinoma (529); Ductal Carcinoma (220)
